Congenital Camptodactyly
Homo sapiens, Enrichr library DisGeNET

Set type: genes associated with a disease
Resource: https://www.disgenet.org

Genes (63):
NOD2, ZNF592, CCDC22, NALCN, SPART, PEX2, FGFR3, RAB23, SKI, MYBPC1, MED12, SATB2, MAP3K7, SMAD4, TGDS, ALX3, FGFR2, DPM1, MEGF8, TBX15, ASXL1, MYH3, NAA10, PLOD2, HOXD13,
CRLF1, CNTN1, POR, TGFBR2, ECEL1, WDR73, PIEZO2, ERCC6, CDH3, PQBP1, BRPF1, PHGDH, PAX2, NEK9, BHLHA9, GORAB, TCTN3, PEX5, CDK13, CCBE1, COL11A1, ITCH, EZH2, TPM2, SLC29A3,
SNX14, PRG4, AMER1, DYM, RPL10, SMAD3, FLVCR1, BCOR, ORC1, H1-4, ROR2, LGI4, TP63
